Organism: Homo sapiens
Source: Harmonizome dataset Sanger Dependency Map Cancer Cell Line Proteomics
Set type: cell line
Association: gene-cell line associations by differential expression of genes across cell lines
Measurement: protein expression by mass spectrometry

Higher abundance (98):
- ADI1 (acireductone dioxygenase 1)
- ANXA11 (annexin A11)
- APBB2 (amyloid beta precursor protein binding family B member 2)
- API5 (apoptosis inhibitor 5)
- APTX (aprataxin)
- ARGLU1 (arginine and glutamate rich 1)
- ASNS (asparagine synthetase (glutamine-hydrolyzing))
- C2CD2 (C2 calcium dependent domain containing 2)
- CCDC121 (coiled-coil domain containing 121)
- CCDC7 (coiled-coil domain containing 7)
- CSNK1D (casein kinase 1 delta)
- DDX42 (DEAD-box helicase 42)
- DNAJC17 (DnaJ heat shock protein family (Hsp40) member C17)
- EIF2AK2 (eukaryotic translation initiation factor 2 alpha kinase 2)
- EIF4A2 (eukaryotic translation initiation factor 4A2)
- EIF5A (eukaryotic translation initiation factor 5A)
- EPCAM (epithelial cell adhesion molecule)
- ERH (ERH mRNA splicing and mitosis factor)
- FABP5P11 (fatty acid binding protein 5 pseudogene 11)
- FAT1 (FAT atypical cadherin 1)
- FN3K (fructosamine 3 kinase)
- G3BP2 (G3BP stress granule assembly factor 2)
- GRPEL1 (GrpE like 1, mitochondrial)
- HELZ (helicase with zinc finger)
- HEXIM1 (HEXIM P-TEFb complex subunit 1)
- HNRNPA3 (heterogeneous nuclear ribonucleoprotein A3)
- HNRNPK (heterogeneous nuclear ribonucleoprotein K)
- HSP90AA1 (heat shock protein 90 alpha family class A member 1)
- ILF3 (interleukin enhancer binding factor 3)
- LAMA5 (laminin subunit alpha 5)
- LOC105369582
- LUC7L2 (LUC7 like 2, pre-mRNA splicing factor)
- MANF (mesencephalic astrocyte derived neurotrophic factor)
- MAPK15 (mitogen-activated protein kinase 15)
- ME1 (malic enzyme 1)
- MINPP1 (multiple inositol-polyphosphate phosphatase 1)
- MKI67 (marker of proliferation Ki-67)
- MPG (N-methylpurine DNA glycosylase)
- NUFIP2 (nuclear FMR1 interacting protein 2)
- NUP50 (nucleoporin 50)
- OCLN (occludin)
- OSBP (oxysterol binding protein)
- P4HTM (prolyl 4-hydroxylase, transmembrane)
- PCBD1 (pterin-4 alpha-carbinolamine dehydratase 1)
- PDXK (pyridoxal kinase)
- PPIG (peptidylprolyl isomerase G)
- PRMT1 (protein arginine methyltransferase 1)
- PRPF40A (pre-mRNA processing factor 40A)
- PTER (phosphotriesterase related)
- PYCR1 (pyrroline-5-carboxylate reductase 1)
- RAB8A (RAB8A, member RAS oncogene family)
- RBM25 (RNA binding motif protein 25)
- RBM27 (RNA binding motif protein 27)
- RBM39 (RNA binding motif protein 39)
- RFTN1 (raftlin, lipid raft linker 1)
- RPL17 (ribosomal protein L17)
- RPL19 (ribosomal protein L19)
- RPL21 (ribosomal protein L21)
- RPL22L1 (ribosomal protein L22 like 1)
- RPL24 (ribosomal protein L24)
- RPL26 (ribosomal protein L26)
- RPL32 (ribosomal protein L32)
- RPL35 (ribosomal protein L35)
- RPL35A (ribosomal protein L35a)
- RPL36 (ribosomal protein L36)
- RPL36AL (ribosomal protein L36a like)
- RPL4 (ribosomal protein L4)
- RPL8 (ribosomal protein L8)
- RPS15 (ribosomal protein S15)
- RPS27 (ribosomal protein S27)
- SAP30 (Sin3A associated protein 30)
- SF1 (splicing factor 1)
- SNRNP70 (small nuclear ribonucleoprotein U1 subunit 70)
- SNRPC (small nuclear ribonucleoprotein polypeptide C)
- SNRPD2 (small nuclear ribonucleoprotein D2 polypeptide)
- SPINT1 (serine peptidase inhibitor, Kunitz type 1)
- SREK1 (splicing regulatory glutamic acid and lysine rich protein 1)
- SRRM1 (serine and arginine repetitive matrix 1)
- SRRM2 (serine/arginine repetitive matrix 2)
- SRSF5 (serine and arginine rich splicing factor 5)
- ST14 (ST14 transmembrane serine protease matriptase)
- STUB1 (STIP1 homology and U-box containing protein 1)
- SYNCRIP (synaptotagmin binding cytoplasmic RNA interacting protein)
- TBC1D4 (TBC1 domain family member 4)
- THRAP3 (thyroid hormone receptor associated protein 3)
- TIMM13 (translocase of inner mitochondrial membrane 13)
- TIMM8B (translocase of inner mitochondrial membrane 8 homolog B)
- TJP1 (tight junction protein 1)
- TMA16 (translation machinery associated 16 homolog)
- TRC-GCA13-1 (tRNA-Cys (anticodon GCA) 13-1)
- TSC22D3 (TSC22 domain family member 3)
- TTC19 (tetratricopeptide repeat domain 19)
- TTC5 (tetratricopeptide repeat domain 5)
- TXNL4A (thioredoxin like 4A)
- U2AF2 (U2 small nuclear RNA auxiliary factor 2)
- UBR2 (ubiquitin protein ligase E3 component n-recognin 2)
- VSNL1 (visinin like 1)
- WDR17 (WD repeat domain 17)

Lower abundance (98):
- ERCC5 (ERCC excision repair 5, endonuclease)
- MLKL (mixed lineage kinase domain like pseudokinase)
- UQCC3 (ubiquinol-cytochrome c reductase complex assembly factor 3)
- SLC29A1 (solute carrier family 29 member 1 (Augustine blood group))
- S100A4 (S100 calcium binding protein A4)
- MUC20 (mucin 20, cell surface associated)
- HSPG2 (heparan sulfate proteoglycan 2)
- ERGIC1 (endoplasmic reticulum-golgi intermediate compartment 1)
- SHKBP1 (SH3KBP1 binding protein 1)
- FANCA (FA complementation group A)
- NDUFB5 (NADH:ubiquinone oxidoreductase subunit B5)
- PET100 (PET100 cytochrome c oxidase chaperone)
- RCOR3 (REST corepressor 3)
- SMPD1 (sphingomyelin phosphodiesterase 1)
- TFPT (TCF3 fusion partner)
- THBS1 (thrombospondin 1)
- EXT2 (exostosin glycosyltransferase 2)
- MID1 (midline 1)
- HARS2 (histidyl-tRNA synthetase 2, mitochondrial)
- MTFP1 (mitochondrial fission process 1)
- CNN1 (calponin 1)
- SERPINB5 (serpin family B member 5)
- FAM184A (family with sequence similarity 184 member A)
- COA1 (cytochrome c oxidase assembly factor 1)
- FANCI (FA complementation group I)
- GPRC5A (G protein-coupled receptor class C group 5 member A)
- SLC27A1 (solute carrier family 27 member 1)
- LSP1 (lymphocyte specific protein 1)
- PTPRK (protein tyrosine phosphatase receptor type K)
- INPP4A (inositol polyphosphate-4-phosphatase type I A)
- GSTZ1 (glutathione S-transferase zeta 1)
- CTSF (cathepsin F)
- IQGAP3 (IQ motif containing GTPase activating protein 3)
- VPS53 (VPS53 subunit of GARP complex)
- TFAP2A (transcription factor AP-2 alpha)
- CACUL1 (CDK2 associated cullin domain 1)
- TPST1 (tyrosylprotein sulfotransferase 1)
- GPSM1 (G protein signaling modulator 1)
- PIK3C3 (phosphatidylinositol 3-kinase catalytic subunit type 3)
- AFF1 (ALF transcription elongation factor 1)
- THSD7A (thrombospondin type 1 domain containing 7A)
- AVL9 (AVL9 cell migration associated)
- ATG2B (autophagy related 2B)
- NIPBL (NIPBL cohesin loading factor)
- LOC101928860
- CRBN (cereblon)
- TMEM132A (transmembrane protein 132A)
- WNK2 (WNK lysine deficient protein kinase 2)
- RHOD (ras homolog family member D)
- LMAN2L (lectin, mannose binding 2 like)
- PHF8 (PHD finger protein 8)
- COIL (coilin)
- PPP1R3E (protein phosphatase 1 regulatory subunit 3E)
- KANK1 (KN motif and ankyrin repeat domains 1)
- DBR1 (debranching RNA lariats 1)
- DOCK2 (dedicator of cytokinesis 2)
- PPOX (protoporphyrinogen oxidase)
- ATXN7L3B (ataxin 7 like 3B)
- PER3 (period circadian regulator 3)
- MUC13 (mucin 13, cell surface associated)
- DPH1 (diphthamide biosynthesis 1)
- POLG (DNA polymerase gamma, catalytic subunit)
- DNMBP (dynamin binding protein)
- CORO2A (coronin 2A)
- DENND5B (DENN domain containing 5B)
- RAP2B (RAP2B, member of RAS oncogene family)
- PLEKHA6 (pleckstrin homology domain containing A6)
- KRTCAP3 (keratinocyte associated protein 3)
- HNF1A (HNF1 homeobox A)
- AURKA (aurora kinase A)
- NUP85 (nucleoporin 85)
- EPS8L3 (EPS8 signaling adaptor L3)
- KDM4B (lysine demethylase 4B)
- HMGCS2 (3-hydroxy-3-methylglutaryl-CoA synthase 2)
- DENND6A (DENN domain containing 6A)
- RHEB (Ras homolog, mTORC1 binding)
- USE1 (unconventional SNARE in the ER 1)
- SGSH (N-sulfoglucosamine sulfohydrolase)
- ALPK3 (alpha kinase 3)
- AHNAK2 (AHNAK nucleoprotein 2)
- POLR3C (RNA polymerase III subunit C)
- SLC35E1 (solute carrier family 35 member E1)
- CD44 (CD44 molecule (IN blood group))
- CST6 (cystatin E/M)
- TSPAN6 (tetraspanin 6)
- MTCH1 (mitochondrial carrier 1)
- CAV1 (caveolin 1)
- TMBIM6 (transmembrane BAX inhibitor motif containing 6)
- NSUN5 (NOP2/Sun RNA methyltransferase 5)
- MOSPD2 (motile sperm domain containing 2)
- WDR91 (WD repeat domain 91)
- CD99L2 (CD99 molecule like 2)
- MMP14 (matrix metallopeptidase 14)
- NPC1 (NPC intracellular cholesterol transporter 1)
- NFKBIE (NFKB inhibitor epsilon)
- MTX1 (metaxin 1)
- RFFL (ring finger and FYVE like domain containing E3 ubiquitin protein ligase)
- IGF1R (insulin like growth factor 1 receptor)

Gene list: HCT-15
cell line derived from Colorectal Carcinoma Tumour (Cell Model Passports, SIDM00789)
Link: https://cellmodelpassports.sanger.ac.uk/passports/SIDM00789
